Pathway: Regulation of retinoblastoma protein
Species: Mus musculus
Database: NCI-Nature Pathway Interaction Database, Enrichment Map gene sets
Note: members projected from human orthologs

Genes (63):
- Mef2c (myocyte enhancer factor 2C)
- Raf1 (Raf1 proto-oncogene, serine/threonine kinase)
- Mitf (melanogenesis associated transcription factor)
- Cdk4 (cyclin dependent kinase 4)
- E2f4 (E2F transcription factor 4)
- Mdm2 (MDM2 proto-oncogene)
- Taf1 (TATA-box binding protein associated factor 1)
- Hdac3 (histone deacetylase 3)
- Atf2 (activating transcription factor 2)
- Sirt1 (sirtuin 1)
- Mapk14 (mitogen-activated protein kinase 14)
- Dnmt1 (DNA methyltransferase 1)
- Crebbp (CREB binding protein)
- Csf2 (colony stimulating factor 2 (granulocyte-macrophage))
- Skp2 (S-phase kinase-associated protein 2)
- Smarca4 (SWI/SNF related, matrix associated, actin dependent regulator of chromatin, subfamily a, member 4)
- Ppp2ca (protein phosphatase 2 (formerly 2A), catalytic subunit, alpha isoform)
- Mapk9 (mitogen-activated protein kinase 9)
- Runx2 (runt related transcription factor 2)
- Met (met proto-oncogene, receptor tyrosine kinase)
- Ccnd2 (cyclin D2)
- Cebpd (CCAAT/enhancer binding protein delta)
- Cebpb (CCAAT/enhancer binding protein beta)
- Hdac1 (histone deacetylase 1)
- Cdkn1b (cyclin dependent kinase inhibitor 1B)
- Tfdp1 (transcription factor Dp 1)
- Spi1 (Spi-1 proto-oncogene)
- Sftpd (surfactant associated protein D)
- Rbbp4 (retinoblastoma binding protein 4, chromatin remodeling factor)
- Cdk6 (cyclin dependent kinase 6)
- Jun (Jun proto-oncogene, AP-1 transcription factor subunit)
- Cdkn1a (cyclin dependent kinase inhibitor 1A)
- Ctbp1 (C-terminal binding protein 1)
- Ckm (creatine kinase, muscle)
- Tbp (TATA box binding protein)
- Elf1 (E74 like ETS transcription factor 1)
- E2f1 (E2F transcription factor 1)
- E2f2 (E2F transcription factor 2)
- Myod1 (myogenic differentiation 1)
- Atf7 (activating transcription factor 7)
- Rbp2 (retinol binding protein 2, cellular)
- Cbx4 (chromobox 4)
- Cdk2 (cyclin dependent kinase 2)
- Ccna2 (cyclin A2)
- E2f3 (E2F transcription factor 3)
- Ccnd1 (cyclin D1)
- Ccnd3 (cyclin D3)
- Pax3 (paired box 3)
- Cdkn2a (cyclin dependent kinase inhibitor 2A)
- Gsc (goosecoid homeobox)
- Tgfb2 (transforming growth factor, beta 2)
- Ubtf (upstream binding transcription factor, RNA polymerase I)
- Suv39h1 (suppressor of variegation 3-9 1)
- Rb1 (RB transcriptional corepressor 1)
- Abl1 (Abl proto-oncogene 1, non-receptor tyrosine kinase)
- Pparg (peroxisome proliferator activated receptor gamma)
- Cebpa (CCAAT/enhancer binding protein alpha)
- Smarcb1 (SWI/SNF related BAF chromatin remodeling complex subunit B1)
- Ep300 (E1A binding protein p300)
- Aatf (apoptosis antagonizing transcription factor)
- Mapk11 (mitogen-activated protein kinase 11)
- Brd2 (bromodomain containing 2)
- Ccne1 (cyclin E1)
